craniofrontonasal syndrome
Caenorhabditis elegans, Alliance of Genome Resources disease annotations

A syndrome that has material basis in mutation in the EFNB1 gene on chromosome Xq13 and is characterized in hemizygous males by hypertelorism and with greater severity in females by frontonasal dysplasia, craniofacial asymmetry, craniosynostosis, bifid nasal tip, grooved nails, wiry hair, and abnormalities of the thoracic skeleton.

Identifier: DOID:14737
Synonyms: CFND; CFNS; craniofrontonasal dysostosis; craniofrontonasal dysplasia; EFNB1-related condition
Parent terms: is a X-linked dominant disease; is a syndrome; is a Craniofacial Abnormalities
Evidence codes: IEA electronic annotation

Associated genes (4):
- efn-2 (Ephrin RBD domain-containing protein): implicated via orthology, IEA based on EFNB1 (Hsa), Efnb1 (Mmu)
- efn-3 (Ephrin RBD domain-containing protein): implicated via orthology, IEA based on EFNB1 (Hsa), Efnb1 (Mmu)
- efn-4 (Ephrin-4): implicated via orthology, IEA based on EFNB1 (Hsa), Efnb1 (Mmu)
- vab-2 (Ephrin RBD domain-containing protein): implicated via orthology, IEA based on EFNB1 (Hsa), Efnb1 (Mmu)
